Organism: Homo sapiens
Source: ChEA3 tissue library, pancreas
Content: genes co-expressed with the factor in samples of this tissue

Co-expressed genes (300):
ATRX, RSF1, ZC3H13, BDP1, NBPF19, NIPBL, ARID4A, ITSN2, SCAF11, CD163, DYNC2I1, GOLGA4, SLTM, PHF20L1, CEP290, NBPF14, ROCK2, ROCK1, BPTF, BOD1L1, CNTRL, TRIP11, CASP8AP2, ERCC5, GOLGB1,
CCAR1, LRRFIP1, TRIM22, RAD50, NSRP1, AKAP9, CCDC191, TAF3, KDM5A, GCC2, PRPF38B, TNRC6C, CLIP1, RP11-536C10.3, MPHOSPH8, SLK, KIF16B, LUZP1, RUFY2, PPP1R12A, STK3, NSRP1P1, SCAPER, MAGI3, BRD10,
RESF1, CCDC82, BAZ2B, RBM41, GOLGA6L5P, KAT6B, RIF1, CDK11A, ARID4B, CEP135, PHF14, ZFP91-CNTF, PURA, MIS18BP1, ERICH1, CHD1, VPS13B, RBM25, NCOR1, SP100, TAOK3, PHIP, AKAP13, RP11-631M6.2, CEP162,
AC006042.8, UPF2, RPGR, CCDC186, BBX, CWF19L2, AC092933.4, SPINK9, CCDC150P1, HMGB1P3, NFIA, IGHEP2, IFT54, RP11-731D1.3, ZNF609, PGM5P2, LUC7L3, UGT2A1, UACA, CDC42BPA, KMT2E, NBPF12, NEMF, BCLAF3, UPF3A,
ZNF827, SMC5, HSP90AB4P, POLR3DP1, SRRM1, PRRC2C, FNBP4, RP11-400G3.3, OFD1, PCF11, OGA, MT-ND4L, CEP295, ANKRD26, FAM133CP, ENTPD1, IGLC1, CCDC146, NOL8, RP3-405J10.2, MS4A7, AC093826.1, SRPK2, CD4, CEP350,
ANKRD36, PPFIBP1, MAB21L3, SLC38A6, SP140L, TCHP, AC009961.5, TPR, CCDC66, AC009120.3, EFCAB3, SLFN12L, HMGB1P24, PLEKHA4, CDCA4P4, UPF3AP3, CDC42EP5, AC008565.1, PPIG, TSHZ2, UBE2Q2P1, THAP12P7, RP11-471J7.1, RP11-83A24.1, REV1,
WFDC11, PRDM2, AC073052.1, PDCL3P6, GNPTAB, ANKDD1A, CTD-2583A14.11, ATAD2B, TAX1BP1, NBPF10, RP11-758N13.3, ANKRD11, FRG1BP, CDK11B, EIF2S2P2, USP42, AC138645.2, SRSF11, ZNF518A, THOC2, HMGN1P15, BAZ1B, IFI16, LPAR6, TRIM38,
PTPN7, RB1CC1, BAZ1A, AC023283.1, RP11-16P20.2, PNISR, HMGN1P8, RP11-89B16.2, FAM193A, PCNT, ZNF236, RP11-307E17.11, FRG1HP, RP5-1041C10.3, LARP7, ZRSR2, RPL5P4, MINDY2, CEP112, TBC1D3G, PLEKHA5, CYP2C9, HMGB1P19, RPL7L1P12, HMGB1P21,
ADAP2, GPATCH8, USP4, MYO5C, RP11-618N24.1, ZFC3H1, PARD3B, RNF214, AC026150.6, CTD-2179L22.1, MS4A14, PTMAP1, YTHDC1, ANKHD1, SECISBP2, BLNK, ANKRD12, EEF1DP3, RGS1, CTD-2110K23.1, HAVCR2, C1QC, SUDS3P1, TUT7, C2,
FAM204BP, DNAAF11, RP6-166C19.14, CENPC, MTCO2P33, IWS1, ZRSR2P1, NKTR, AC026348.1, RP11-526A4.1, MYO6, PHACTR4, PDCD7, RP11-449H3.3, GLRA2, TCF4, RNPC3, CXorf65, ZBTB7A, FES, LRRFIP1P1, EXOC3L2, ITSN1, BICD1, CSPP1,
SFSWAP, MT-ND3, HLA-DPA1, BRD4, ZC3H6, HK3, RP11-164H5.1, AC018442.1, FER, CEP104, LAIR1, NSD3, ANKRD36B, OR10A4, PTPRE, PHB1P19, LST1, RP5-849H19.2, CTTNBP2NL, EVI5, RP11-438E8.2, FTLP14, EIF5B, ADAMTSL3, CSF1R,
KLF3P1, CNTLN, RP11-560B16.5, NOSTRIN, IGSF6, DDX10P1, PSMC1P7, LMO7, NEK3, SAFB2, MECOM, FRMD4B, POU2F2, AC140725.8, FCRL5, EIF3A, CEP83, IGHG3, HOOK3, RP11-616K22.1, RP11-161H23.10, ANKRD20A17P, SETD2, RP11-47I22.4, HLA-DMA

Transcription factor: EEA1 (early endosome antigen 1)
